microRNA set: NOP14-AS1
Species: Homo sapiens
Database: miEAA, NPInter mature

microRNAs (4):
- hsa-miR-532-3p
- hsa-miR-376a-3p
- hsa-miR-106a-3p
- hsa-miR-376b-3p
